# PMC7042114 F1

Organism: Homo sapiens
Source: Enrichr library PFOCR Pathways 2023
Set type: genes read from a pathway figure of a published paper
Resource: https://pfocr.wikipathways.org/

Genes (13):
CXCL10, HRH1, MMP9, SST, GRP, IL31RA, ITCH, HTR1F, CCL20, NPPB, S1PR1, TRPM6, TRPV1

Study: PMC7042114
